# hsa-miR-3591-5p

Organism: Homo sapiens
Source: Harmonizome dataset TargetScan Predicted Nonconserved microRNA Targets
Set type: microRNA
Association: target gene-microRNA associations predicted using nonconserved miRNA seed sequences
Measurement: association by computational motif search

Genes (259):
HMCN1, BAGE, TRIM48, GABRA6, KCNJ8, FAM171B, PPBP, RO60, SNX16, GBP3, RPL31, PKHD1L1, SP110, MACROD2, ETV3, KLHL41, ZNF596, DHRS7B, VNN1, PZP, LHFPL5, MCM8, KERA, DIRC1, PGM2L1,
RBM41, HMMR, ECM2, ANKS1B, C18orf54, B3GALT2, EIF5, TOGARAM1, SHOC1, TXLNB, LRRC2, CORIN, UPP2, PCDHB6, DTNA, MTX3, HLA-DPB1, HORMAD1, DMRT3, SEMA3C, STXBP5, TMEM181, MTCL3, ELAVL2, THBS4,
SLC38A2, FCGR2C, TCF24, ECM1, SCUBE3, TBCC, SNHG28, PLD5, TIFA, OPRPN, SDCBP, KLHL28, ID4, DENND1B, ADAM30, CENPF, DNAJC19, RANBP2, DNM1L, LOX, PRKDC, ACADL, DCANP1, LAMA1, CXCL10,
UBR5, VPS26A, ITPRIPL2, RRP15, ZNF195, GPR82, DIO1, SOST, VWA5A, SEM1, RCN1, ARRDC4, MCTP2, TTL, AKAP6, DOCK8-AS1, PIP4P2, LYST, SRI, NHSL1, ZC3H12B, FSCN3, SPATA6L, PRAMEF1, AQP4,
GUSB, SLC2A2, ZNF92, PRAMEF2, MYO16, ZNF716, FADS1, SIRT1, TRIM49D2, ZNF273, IL33, MSR1, ALCAM, LHCGR, ZNF90, ZNF502, IFIT1, DPP10, DDR1, PPIL4, PBX3, FAM9C, SYNPO2, MLKL, IL1RAP,
EI24, EPB41L5, DLG5, PRR9, CHRNA6, ZNF506, PRAMEF14, TMEM74, ATG12, GHSR, SULT1C4, OLFM3, TMPRSS11D, BNIP3, HPCAL4, OSGEPL1, PCDHB4, COBLL1, LOC400736, SLC38A4, TCEAL6, OTUD6B, ZNF257, ZNF680, PALM2AKAP2,
ATG9A, SP100, ATP11C, TYRP1, PRAME, ANKRD22, CLIC4, GPR107, RBM20, CYLC2, ABHD12, TUBAL3, RNF125, UCHL3, ZSCAN18, AP1S2, P2RY1, SLK, CELF3, TSPAN12, GCNT2, CETN3, SH3BP5, NETO1, ZEB1,
DHDDS, RDX, PPP2R5E, RAD51AP1, UGT2A3, CNPY1, CYP7A1, ZNF695, YWHAH-AS1, MSANTD4, SOX30, OLFM1, KBTBD6, ZHX1, RUNDC3B, VPS37A, SLC39A6, ACTR3C, CFAP58, IGF2BP1, FCGR2A, ACSL3, AOX1, NDUFB6, COL5A2,
DST, UQCC6, PAPSS2, RGS17, SLC25A4, DIXDC1, PGM3, PAQR3, INSL5, ZNF451, SLC28A3, KDM4C, KIF5C, ENTR1, BHMT2, SEL1L, TLCD5, PTPN13, DEFB118, FZD3, ZCCHC7, GRIA1, ESYT3, IL20RA, GLRX,
PCNP, ZNF681, FPGT-TNNI3K, SATB2, PUS7L, RELCH, SLC25A53, THAP1, TRAPPC8, GPC5, MMACHC, PAQR5, MRPS11, FEZ2, MYO10, SPEF2, COQ9, ABCB5, DPH6, ADGRE2, ATP5MC3, MATN2, FNDC3A, ARIH1, EPPIN-WFDC6,
NAXD, BBIP1, GLYATL1, CALCOCO2, EMP2, TMEM170B, SCAMP1, DSTN, FAM124B

Link: http://www.targetscan.org/cgi-bin/targetscan/vert_70/targetscan.cgi?mirg=hsa-miR-3591-5p
